# positive regulation of acrosome reaction (GO:2000344)

Organism: Mus musculus
Source: miEAA, GO Annotations indirect mature

microRNAs (4):
- mmu-miR-466d-5p
- mmu-miR-466i-5p
- mmu-miR-466k
- mmu-miR-466l-5p
